# detoxification of cadmium ion

Organism: Caenorhabditis elegans
Source: Gene Ontology annotations
Aspect: biological process
Evidence codes: IGI genetic interaction; IMP mutant phenotype

Any process that reduces or removes the toxicity of cadmium ion. These may include transport of cadmium away from sensitive areas and to compartments or complexes whose purpose is sequestration of cadmium ion.

Genes annotated directly (2):
- pcs-1 (Glutathione gamma-glutamylcysteinyltransferase): involved in, IGI with SGD:S000002542 PMID:11313333; IMP PMID:11313333; IMP PMID:20221439; IMP PMID:26907254
- hmt-1 (Heavy metal tolerance factor 1): involved in, IMP PMID:20221439

Identifier: GO:0071585
Parent terms: is a detoxification of inorganic compound; part of stress response to cadmium ion
Child terms with annotated genes: cellular detoxification of cadmium ion (2)
